Set: CD4+ T CELL
Species: Homo sapiens
Database: Enrichr library ARCHS4 Tissues
Set type: genes most highly and specifically expressed in a cell line or tissue across uniformly processed public RNA-seq samples
Resource: http://amp.pharm.mssm.edu/archs4

Genes (2316):
HLF, ARRDC5, ACOT8, STAG2, RPL12P44, DGKA, ARAP2, NIF3L1, ARL4AP1, NEMP2, PRAMEF1, ZNF763, BRD7P1, GOLGA5P1, PHF11, SNAI3, HLA-DQA2, ITGB7, CD3E, TXNIP, TRAV8-1, MED27, ZNF600, ACVR1C, MTND5P26,
PDIA3P2, MT1DP, PRKCB, TRAV1-2, BNIP3P29, SESN1, CUTC, AREG, RTP4, UBASH3A, HSPA8P19, TMEM204, ZNF256, FABP2, TRAC, NANOGP5, SAMM50P1, IQCF3, TRAJ30, IFIT6P, H2BC3, TMEM14A, EPGN, P2RY14, IGHV1OR15-3,
SAMD9, RPL7P49, CBLB, C1GALT1C1, BPGM, FAM209A, MIX23P5, RPL38P3, DPPA5P4, EPOR, RGS19, ZBP1, GADD45B, SLA, HELQ, STAT4, TRDMT1, KRT18P7, OSM, TRAV38-1, HMGN1P12, RPL23AP23, GBP3, GPR68, NHEJ1,
EVI2A, SULT1C3, NFATC1, GIMAP2, PRF1, HSPE1P26, PHEX, CXCR5, VNN2, IL3, OTOR, TENM1, TNFSF10, DNAH8, SAXO6, VAMP1, IL32, SRSF10P1, FAM231D, HMGB1P31, IL17F, PLAAT4, SLC2A3, TRGV1, NDUFAF4P4,
GVINP1, ADRB2, CD52, CLDN8, IL4I1, SASH3, CD244, TRERF1, CTLA4, SHMT1P1, SATB1, FXYD5, POPDC2, GPR22, GIMAP6, RRN3P2, CCL20, TRAV21, TSHR, RLIMP1, PRDM1, IL23A, DUTP2, TATDN1P1, AMZ2P2,
HLA-E, MICB, SCGB1D2, OR10V3P, HMGN1P10, GPR19, BTG2, IGSF22, ZNF683, PINX1, NOX3, TMEM243, IL17B, ERMARD, AIM2, OCIAD2, FCF1P2, HNRNPA1P68, ZNF143, SLC4A7, ALG6, CPA5, CLUHP3, LDLRAD4, BFSP2,
KRT8P34, IL9R, KRT18P26, RPL13P4, TRAV30, EML4, RAD51AP1P1, ANP32E, PPP1R21, R3HCC1, RAB39B, BNIP3P13, INTS12, BAK1, TMEM71, PTK2B, MTCYBP28, GBP5, RAD17P2, KRT8P33, GAPDHP42, MRPS21P9, NIP7P3, KRT8P39, KRT15,
ACOT4, CFL1P1, PIM2, TRAJ49, TRBV11-1, SUSD3, POLR2J2, IL23R, PRPF18, ERMN, MID2, PRIM1, EBLN2, BTLA, MFNG, TRAV40, CD200R1, TRGC2, IFNG, TAP1, PTGES3P2, TRAJ6, DNAH1, GTF3AP2, TPRKBP2,
SUCLG2, GBP1, GABRP, RGPD2, SULT1C5P, ARHGAP30, CLECL1, ZNF586, BIRC3, TRAV39, TIMM9P1, PIK3R5, WDR25, PIGC, KRT18P55, TRBV18, TPM3P6, ATP10A, SIDT1, CEP128, ZNF184, PM20D1, LIMS2, RESF1, MRPL35P3,
KLRC1, ZNF550, MUCL1, TMEM14EP, ACSM1, IL12RB2, GALT, PPP1R26P1, RPL39P36, RAB19, RPSAP16, TRBV23-1, PDE4D, RAB37, POU5F2, BTN2A2, DUSP14, IGKC, CEACAMP3, SUMO2P1, TRAV27, CMPK2, MZT1, COX6CP17, ME2P1,
MAP2K4P1, CD300A, CICP12, CIB1, PAGE5, TENT5C, RPS16P5, TRAV8-3, TRAJ38, ERP27, CXCR4, FXYD7, MRPL37P1, ELF5, MYO1F, ATF1P1, RBMS2P1, TMEM9B, ANKRD62P1, SLCO4C1, PRMT9, ELMO2, BARD1, PABPC1P3, MTHFD1P1,
METTL15P3, OR7E126P, TRBV12-4, FABP7P1, KIZ, RPS15AP38, LEF1, GCHFR, IMMP1LP1, MKRN2OS, CBX5P1, P2RY8, LYZL6, GPD1L, MED7, TRBJ2-2, PIGFP2, CSTF2, TVP23CP2, RASSF7, TRAJ4, ATP6V0E1P2, MTND3P10, RNASE6, ZNF792,
PGAM1P6, LAPTM5, JAKMIP1, GUSBP4, CYFIP2, SNRPGP14, RAC2, IGFLR1, LEAP2, TRBV4-2, PRPS2, SAXO1, NTRK1, PRKCQ, AOAH, CCDC7, TRAV1-1, LTF, IL18R1, TRAJ37, FOXP1, ZDHHC12, CERS3, TMSB4XP6, CASP8,
TRAJ52, FASTKD3, RAD51B, ZCCHC18, MLLT10P1, SLFN5, GDPD3, SPDYE9, TRAT1, TRIM60P14, SERINC5, TMEM179B, DIPK1A, FICD, IFITM1, MDS2, QRSL1P3, B3GALT4, ZNF138, RPL36AP10, UCP3, MTCO1P17, ABHD14B, TIFA, MAP2K6,
HS3ST3B1, CD79B, TXK, FANK1, TKTL1, SNRPEP4, TRBV10-2, ZNF565, MRGPRD, AZGP1P1, TMSB10P2, CYLD, TRBJ1-3, CCDC107, RNF113A, CASP1P2, SLC26A5, S100Z, SFMBT2, CISH, MYLIP, HSD3BP2, CCNJP2, TRAF5, IL2,
PROS2P, SH2D1A, SAMD10, GALNT12, HELB, SFR1, RPL36AP13, TRGVB, MEIG1, SMARCE1P1, GPR18, TIMM8AP1, RPL23AP44, PLSCR2, SPOCK2, CXCL13, TRAPPC2B, NECAP1P2, TOB1, NINJ2, RPS27P25, TRAV16, NR1D1, UBQLNL, CCL4,
MTRNR2L2, RNF214, SLFN12, MARCHF10, ATP5MGP6, ZMYND19P1, NEK10, TRBV6-8, CCR7, CCR6, GIMAP8, AMD1P3, ANXA8, ARL4C, H1-12P, THEM5, ACSL6, RNF125, ZNF563, C1GALT1P3, POLR1H, OR7E128P, GPR171, MT1P3, IFI16,
H2AC3P, CCDC15, RPL31P52, EMBP1, IFI44L, ZSCAN16, SELP, TRBV29-1, ZNF577, RPS19P3, ZNF365, TRBJ2-6, VSIG1, CYCSP34, KIF21B, ATXN7, IFITM4P, FUNDC2P4, CBX3P2, GIMAP4, NLRC3, NANOGP6, TRAJ45, SCGB3A1, H2BC19P,
TSPAN32, ZKSCAN4, SNRPGP4, FOXP3, CLDND1, GPR55, GZMK, PLAAT2, CD101, RCBTB2, GOLGA7B, LDLRAP1, TRAJ54, GCNT4, PTPN22, POLR3GL, DKK4, BIN2, SAMHD1, MATN1, NPRL2, ACKR1, RPL35AP32, RUNX2, DDIT4,
SNRPCP3, ARMC7, WARS2, HSPE1P18, IKZF5, FDPSP4, GSTK1, PBX4, PEBP1P3, ZBTB2, SRP54-AS1, JAK3, OCM, CRIPTOP6, MED6P1, RNFT1, HMGN2P34, ANKRD20A5P, POGLUT2P1, RGS10, IL4, VDAC2P2, PCP2, TEX38, ALKBH1,
BCL2A1, GCH1, SAMSN1, ATP5MFP6, MYBL1, PSG2, OR52P1, LY9, P2RX5, TRGV5P, TRBJ2-4, PPP2R5C, SCGB2B3P, NMRK1, DDX53, RPS20P33, COX6CP14, LSM3P2, RPL21P4, EMB, DNAJB9, H3-3B, CYCSP38, TNFRSF18, SERPINA3,
LAMTOR5P1, UBXN10, RPS2P41, METTL18, SLC35F4, CRIP1, TRBV5-4, LIME1, ANAPC10, SNRPGP15, GAB3, KYNUP2, CCL21, TNFSF12, SOD1P3, TTC31, DNAI2, SEMA4D, OR10AE1P, FOSB, MUC22, ANKK1, PCNPP5, AMIGO2, OR7E59P,
TRAJ8, ANKRD18EP, TAF9BP1, PPCDC, GZMA, GIMAP1, CRBN, ZDHHC6, BICD1P1, ANKDD1B, NT5CP1, SP140L, LAG3, MAX, NFKBIZ, TRBV7-4, CYTH1, TCEA3, IDSP1, CEP72, B3GAT2, ST6GAL1, CASP4, TRAV5, BCAS2P2,
NDUFB8P2, BTN3A1, DYNLT3P2, HPGD, RNF34, CASP1, TMEM267, ROPN1, TRAV24, CLEC4A, KBTBD4, ACD, RALGDS, RAB27A, SMG1P2, TRBV5-1, RAB28, OR4N2, HLA-F, CDC42P4, SLC20A1P2, TNPO1P1, TRAF1, ZBTB8OSP1, IL31,
BNIP1, BMS1P2, RGS13, ATXN7L1, EEF1DP3, H1-4, SLC10A7, CYP4Z2P, UPK2, TCN1, IL11RA, BBS12, TMEM131L, DDX4, TRAJ35, GAPDHP49, NABP1, TAS2R41, TRAJ11, ZNF236, FGFBP2, GIMAP5, TOPORSLP, CST7, CD96,
KRTAP16-1, TRAV8-5, C4BPAP2, CDR2, TRAJ42, GLYATL1P4, DDX60, RPL31P47, OR6K1P, SRMP2, TRAJ28, TRAPPC2, MRPL57P8, STAP1, ABITRAM, HERC6, ABCB7, MTRR, ZNF101, TMEM154, PGLYRP2, GYS2, LAIR2, LCP2, EPSTI1,
CHRNA1, VILL, TRAV8-6, TTC33, IFI44, COX7BP2, HMGB1P19, TRBV3-1, LSM3P5, RPS20P15, SIAH3, SLC25A20, NUP210, IDNK, PDE7A, ANO9, SMAP2, ARL9, OAS2, COLQ, OR11H4, CGRRF1, RINL, RPL21P108, RASSF5,
CORO1A, SARDH, RPEP4, AKAP7, BTD, ZNF17, LRRC8C, RPL7AP3, RPS17P13, TRAV2, MTCO1P4, NT5C1B, MTCYBP14, ZDHHC20P1, HOMER2P1, DOCK9, CCT4P2, TRBV9, TRBJ1-5, BLOC1S5, EDDM3A, TRAV18, TYW1B, OAS1, CPNE7,
ARL6IP6, ST8SIA4, TMCO4, RPL12P18, TRGV7, EGR2, TRAV9-2, SPAG1, ACSL5, TRBV21-1, TRIM64B, RPL36AP48, HCLS1, ARHGEF3, RBL2, LTK, PDZK1IP1, BCL11B, NCKAP1L, IL15RA, ASF1A, MAF, BCL2, IL22, GPR174,
TRAJ24, HOPX, HNRNPA1P5, USP20, TRAJ36, CRYBG2, TRAF6, HUS1, TNIP3, FCRL3, SUGT1P2, SHISAL2A, TMPRSS6, KRT18P61, SDR42E2, TRBV7-3, MTND5P15, HACL1, LPAL2, ATP6V0E2, KRT18P39, TMEM256P2, SCML4, GPRIN3, ARHGAP9,
IL7R, OR2AO1P, CYP2R1, CLPSL1, FARS2, TRAV33, TRBV12-1, OR52N4, OR10G2, PSMB10, ZNF75D, ANKRD36B, PPP1R11, MT1F, TRBV1, SPNS3, POU5F1P4, PPIAL4E, TBC1D10C, HERC5, TBC1D19, SUMO2P16, GEMIN8, FCF1P5, MYL6BP1,
ZNF701, ADAD1, ZBTB49, SERPINB9, PLET1, IGHV3-36, DOCK2, MAT2B, HNRNPA3P15, GPR34, EED, ATG16L1, CYP4F22, CCNL2P1, TRAJ58, TRBV6-4, KRT73, TRBV5-8, TRBV12-5, MAP3K5, CAMKMT, ASS1P1, SDR16C6P, OR56B2, TMEM63A,
AKTIP, FBXW4P1, LRRC63, PEX3, SLC16A13, PIK3IP1, FABP4, HEATR9, ZNF211, JADE2, MZT1P1, DUSP4, JMJD7, FAM209B, TOE1, NME9, RPSAP42, GAPDHP62, OXNAD1, CD53, EEF1DP7, PHF5AP1, ELF1, EEF1A1P32, ST13P15,
NDUFAB1P1, TRDV3, HMHB1, HAVCR1, KLF2, WDR53, GUCY1B2, GPX7, C1QB, RWDD3, PDLIM1P2, RPS15AP10, SDCBPP1, IPCEF1, ERICH6, MTND4P11, FYN, ANAPC10P1, CCR4, RPL7L1P1, MSC, SKAP1, RPS3P2, TEX14, UTRN,
TNFSF8, GZMB, FYCO1, BTBD10P2, SERPINB5, RPS12P20, FTLP12, MSX2P1, NUP210L, DNAJB1, MBOAT4, HMOX2, CACYBPP1, TRGV5, ARHGAP18, TRAV26-1, YBX1P4, ETS1, PI16, PMS2P10, TADA1, SYCP1, ERAP2, SPDYA, NKAPP1,
ATP5PBP1, GTF2B, ZNF80, PSMA8, ISG15, FPGT, TOX, ARIH2OS, VCPKMT, DOCK10, ITGA4, FMO7P, HCG27, NCK1, PYHIN1, NLRP2B, TRGJP, PSMA3P1, PLB1, KRT14, PARVG, KNOP1P2, TRAJ19, NAA80, APOD,
SGSH, TRBV5-6, OASL, PLEKHB1, ZNF468, MTCO1P3, KIF4CP, AWAT1, SPDYE2, NBPF5P, SNRPCP19, CCR8, OVGP1, CARD17P, SEL1L3, FAS, MGMT, NONOP2, SPATA13, TTC39DP, ATF1, ANKRD20A8P, CREM, KRTAP29-1, CH25H,
PRSS30P, UBA7, GATA3, TCP11L2, MGP, DYNLL1P4, TNFAIP8, ZNF267, SOAT2, NF1P9, LCP1, SP110, CRADD, TC2N, CYP4Z1, TGIF2P1, STK17B, PRSS16, TRAJ25, MTND6P18, KLF6, RECQL, ICAM3, RHOH, SLC18B1,
STN1, TRAV38-2DV8, E2F3P1, ALKBH8, TREX1, CD226, LIMS4, GRAPL, CERKL, LYPD3, RBBP8P1, KLRA1P, ELAC1, ICOS, TTC12, FAM217A, NTAN1P2, TRBJ2-5, TRAV4, MTERF1, PPIAP16, SLAMF1, CASP14, NFATC2, RPL23AP18,
RPL23AP78, VN2R10P, EPHX2, TRBJ1-4, ADAM7, SH3KBP1, RPL23AP34, PCED1B, RPS15AP24, PRR13P2, GPR108, MED30, UBE2L6, FKBP5, IL18RAP, AKR1C8, CCR5, TMC8, LTA, PIGHP1, TRGV8, TRAV10, UCP2, SAMD9L, TRBC2,
EEF1A1P3, KATNA1, TAF9BP2, OR1X1P, MARK2P4, B3GNTL1P1, CACNA1I, RPL31P58, SEPTIN14P8, FAM227B, CEP85L, SPON2, P2RY10, MTCO2P33, ZFP36L2, RBM45, FBXL9P, MAP4K1, PUDP, RNASEL, KCNA3, HECA, GPR132, RPL34P6, FBLN5,
RPS24P12, RPL7P46, B3GALT2, SSX6P, TRBV10-1, ZSCAN26, JAML, ASB2, KLHDC7B, METTL15P1, SERPIND1, WDR64, RPL37AP8, KDM8, LPAR5, USP36, RPS3AP14, UMAD1, ZNF443, ARL6IP5, RPSAP18, GTSF1, GDPD5, XCL2, HARBI1,
BTG1P1, PZP, HNRNPA3P11, ANTXRL, THEMIS, FRMD5, TRBV25-1, GALM, PMCH, INPP5D, MAML2, LEPROTL1, TBCAP3, CD37, ATP5PDP4, MCOLN2, WNT10B, HIGD1AP17, TMEM247, SLC29A3, SAYSD1, SRGN, TRMO, RASAL3, ZNF287,
APOBEC3H, NCAPGP1, TRAV35, GDPD4, ABCD2, NAALADL1, TNK1, TRAJ26, KRT81, ALG3P1, CXCR3, POLR3DP1, TRBV7-1, SPTSSB, HSD17B8, RAB27B, RGS14, PTHLH, H2AZP6, PDE4B, ZNF812P, TRBV6-1, ARMC2, SELENOM, RPL7P7,
GRAMD4P8, TRBV7-9, PTGDR, VDAC2P4, MRPS10P1, PARP11, POU5F1P5, KRT18P15, SPATA21, MED31, TDP1, NBPF13P, SLC17A3, GGNBP1, PRKCH, PVRIG, ZNF407, SIT1, SNRPGP5, SDHCP2, RPSAP41, TFF2, ACTG1P14, CBX3P3, KDM4C,
CASTOR1, OXSM, NAT1, TRDV1, TEX12, B3GALNT1P1, MYBPC1, PPM1M, NRIP2, RPL23AP52, RTKN2, IGHV1OR15-1, SPRTN, DUSP11, IL21R, TUBG1P, CMAHP, TPRG1, LARP1P1, MTND5P35, CGA, CASP6, TRAJ32, DUSP16, PABPC1P1,
SLCO1B7, TRBV19, TRAV12-3, EDDM3B, RPL5P13, EVL, LAMP3, AGRP, ASS1P2, GPA33, LY75, LYAR, LPAR6, FLI1, FSBP, DHRS12, OGFOD1P1, WIPF1, LBH, TRAJ48, RPL23AP55, TTC4P1, PLCXD2, MTCO1P11, CD28,
RNF213, SGF29, DENND1C, H3-4, HIGD1AP16, KAT2B, TIPARP, TRABD2A, IKZF1, FYB1, STING1, MAL, HDDC3, LPAR2, SELPLG, CACNA2D4, ALKBH3, COX6CP1, HNRNPA1L2, GCSAM, SELE, SLAMF7, TRAJ41, DOK2, TIGIT,
TBX21, MOB3C, TMIGD2, BBS4, LCK, RPSAP21, SEPTIN7P1, ARB2BP, GZMOP, SYCP2, AGTRAP, NOD1, KCNN4, HEATR4, DAPP1, ARHGAP19-SLIT1, RNF167, DUSP18, RPL21P5, SP4, SUMO4, BORCS7-ASMT, OR2R1P, HHAT, CD84,
AKR1C7P, AZGP1, ZSCAN32, DHRS3, GPR15, TRAV26-2, TFF3, H4C12, TBX19, TRAJ34, FAM107B, ESM1, MRPL57P3, TRAJ23, ZNF582, TMEM265, CCL4L2, DRC2, TRIM21, CENPM, CSGALNACT1, CHRNA6, MPP7, FCRL6, DXO,
RPL21P10, PARP9, MRPL53P1, THAP2, ZNF597, ST3GAL1, ITIH4, PPP1R1AP1, CYTH4, ST6GALNAC1, RPP25L, KLRB1, RPS27P23, SLC25A39P1, AHCYP7, RHOF, MCEE, FOXO1, NUDT19P4, UTS2, FAM32BP, CSF2, CLEC2D, TRAV20, CALHM2,
ACER1, BNIP3P27, MTM1, ICAM2, FXYD3, IL24, TRAJ1, TACR2, TULP2, RPL6P9, TGFBR3, IL17A, CDRT4, RPL39P18, CD58, APBB1, GNG2, ACAP1, ASLP1, RPS20P2, KRT8P48, INPP4B, TRIM60P19, RPS15AP27, RPS27P14,
RETREG1, CA5B, S100A5, BCL9P1, PSTPIP1, ADORA2A, POC1B-GALNT4, B4GALT3, TRAJ12, ATP5MC2P3, RPL9P2, TRAV36DV7, TTC6, ICE2P2, STX8P1, ARHGAP15, EOMES, TNFRSF4, TRBV13, VAMP5, FMO4, CD27, SLC16A6, ERICH6B, TRAV17,
ITGAL, LAX1, OR52H1, DNAJC27, ATP5F1AP10, RPL7L1P3, TFAP2B, TRAF3IP3, ADGRE1, RSBN1, ISG20, ASTE1, AQP3, BATF, PAICSP6, APBB1IP, COX5BP6, EIF4BP5, CYB561D2, KRT26, TRGV10, PIP4K2A, HTR5BP, RPS4XP5, THAP12P5,
NOD2, MTFP1, PAG1, EIF4E3, APOBEC2, KNOP1P5, SPSB2, TPT1P12, F8, BTG1, RORA, TRAV22, INSL3, GNG5P3, ADAM1B, DEF6, GPR151, KRTCAP3, TNFRSF14, PDGFB, RPL7L1P12, OR3A1, PTMAP4, ANKRD31, AP3M2,
RASGRF2, IL10, UBE2V2P2, CPHL1P, RPL23AP58, ABI3, TRAJ10, PPP2R2DP1, TRAJ16, TLR1, EIF4A2P2, TUBA4A, DPEP2, SUGT1P3, TSTD3P, TMSB4XP8, TNFRSF10A, ELF4, FBXO8, TRBV6-2, NCF4, HMGCS2, RPS29P20, HMGB1P3, PDK3,
RPS15AP16, CUZD1, WAS, SLC25A24P1, TRBV5-5, DYNLT2, ABHD15, TIAM1, KRT72, IL10RA, S1PR1, METTL25, TAS2R62P, DAZAP2, TRAJ20, TMPRSS11CP, SEPTIN1, PIWIL3, RPL7P52, ZFYVE28, NR2C2AP, CRACR2A, TRDC, ANKEF1, IL2RG,
RSAD2, HNRNPMP1, FABP5P5, PLP2, ATP6V0E1P1, ARHGDIB, RPL39P40, PRR5L, CEACAM21, RPL21P119, ABT1, FTH1P22, SDHAF2, ZNF613, SCAPER, IFNL1, GFI1, PEX11B, SEC14L1P1, TBC1D10A, HNRNPA3P2, ZPBP2, ZBTB14, KIF16B, RNF113B,
RPS6P25, BNIP3P25, RPL29P14, TRBV6-9, TAF13P2, TAFA1, PLN, CYP20A1, SEC31B, BET1P1, ABRACL, TRAV41, TTLL13, TRBV27, CELA1, TNFSF4, TMEM120A, ZNF420, ARHGAP25, LSM3P4, ITGB2, TASP1, IL16, FSIP1, FAAHP1,
RNFT1P2, TRAJ7, NDUFAF4P1, IL12RB1, LMBRD1, RAPGEF6, ZNF76, RPL21P41, SNX20, CCNH, OR1X5P, FBXO4, SLC10A5P1, TCF7, PLEKHS1, XBP1P1, LIN37, CCR9, RPL7P42, CLEC2B, TMEM244, SH2D3C, SERPINA6, CTHRC1P1, ADAM23,
RPL23AP1, PTTG1P1, ZNF57, TIMD4, THAP7, DIRC3, CRYGN, YWHAQP6, TVP23BP1, ATG4A, RPS23P6, DENND2D, CD5, KIR3DL2, RGS1, RPL39P38, TLDC2, PPIAP30, LRRIQ3, SERGEF, TMPRSS7, TCEANC, RPS2P44, PLEKHF1, ZAP70,
EEIG1, KRT17P5, TRAJ53, CD6, TRBV6-6, RPSAP6, KIAA0040, PTGER2, TMEM156, GRAP, HMGN2P20, FTH1P25, IKZF3, LY96, TRBV15, NDE1, AGR3, TRAV3, ZNF484, GPR152, GPR183, TRAJ5, TRAJ13, ESR1, CDK5RAP1,
ELOCP31, PIP, SPECC1L-ADORA2A, SIGLEC17P, RACGAP1, RAB6C-AS1, CYCSP52, C1orf74, EFNA4, MTND5P25, SPDYE4, NLRC5, TAS2R14, TSC22D3, TRAJ47, CCND3, TRGV3, MRPS10P2, CX3CR1, APOBEC3C, TCAF2P1, MAMSTR, YPEL5P2, SLF1, ADGRE5,
TNFSF14, GZMM, GULOP, ANKRD18A, DCAF13P3, IKZF2, SH2D2A, SLFN13, PGGHG, POU2F2, RPA2, TRAJ39, TMEM191A, TRBV28, CCL14, TTC9, ZC3H12A, CDC42SE2, RIGI, H2AC7, TRBV14, PSMA2P1, RPL4P1, MROH2B, H4C16,
TRBJ1-6, TIPE2, TSPYL6, VPS26BP1, SS18L2, ETF1P3, SPINK8, RPL21P75, SLFN12L, MEOX1, EXOC2, NSRP1P1, FAM204BP, SP100, TRGJ1, SUPT3H, RPS15AP40, RPS2P45, ALDH3B2, PTPN20, PAIP1P1, GCNT7, BNIP3P11, OR7E46P, LYG1,
OR7A17, ZNF30, RPL21P136, MB21D2, DUXAP1, SLAMF6, CDC27P1, PPP3CC, TRGV4, DENND1B, SUV39H1, FAM78A, H4C1, HNRNPA1P21, ULK4, ATG9B, GIMAP7, H2AC17, TRAJ27, STXBP2, EVA1C, PDCL3, FAHD2B, ENPP3, RTTN,
YEATS4, TRDV2, R3HCC1L, RPL23AP36, TRAV12-2, NPM1P49, SLC66A3, TAT, BLOC1S5-TXNDC5, PA2G4P4, DPPA2P4, OR13D1, CDC14A, EDARADD, LPXN, EID3, BMAL1, LHFPL5, ZFP36, FAM24B, TMEM187, LEKR1, ANKRD55, TTC39B, TRAV14DV4,
EVI2B, AGAP7P, KLHL28, KLK5, TRBV6-5, TULP1, RIPK3, LGR6, BTF3P6, CASS4, HSPA8P3, GPR82, CD274, OSTCP8, TRIM62, MPZL2, MAPK6P3, MFHAS1, SMAD3, KRT6B, LDHAL6FP, CARD11, RPS26P43, TESPA1, NR3C2,
POM121L7P, PMAIP1, PPIAP22, FGD3, RGPD1, TRGJ2, RNF43, ZNF350, CCNDBP1, RPL12P16, GRAP2, H1-3, FDCSP, BTBD18, PTPRCAP, STK26, CCL5, HSP90AB4P, USP8P1, ZNF37CP, RPL32P29, NCR3, IL2RB, MYL12A, IL27RA,
TMEM60, LY6G5C, RPS3AP34, AZIN2, SERPINI1, RPL21P1, CLIC5, TRAPPC6A, PHOSPHO2, TRAJ43, PZP2P, HMGB1P23, MGAT4EP, UPRT, RPL18P10, S100G, WWP1, OFCC1, COX7CP1, RBM22P4, RPL7L1P10, PPIEL, CARD16, FAM153A, ZFP57,
IGFL2, PSMB8, PTPN6, KIAA0825, OTOF, CDPF1, PLCB2, SMC1B, SDHAF3, RPS15AP12, CCDC190, ARHGAP40, APOBEC3G, SNRPGP18, ABCA12, MUC16, TSHZ2, CD47, TRIM34, GRK7, TFF1, CCDC141, FAM133DP, CYP4F23P, KIR2DS2,
PTPN7, USP18, BTF3P12, OR6V1, RPL21P126, ETV7, COMMD8, RCAN3, AGER, FDPSP2, SYS1, EDAR, RPS3AP29, MOSPD3, JTBP1, TPK1, TRAJ31, HNRNPA1P76, TRAV23DV6, TMEM234, CNOT6L, ANKAR, CEP120, ADPRM, TAGAP,
TESK2, TIMM9P2, KRT17P7, ANKRD39, SLC9A9, TRAJ9, RDM1, TRAJ44, ACTR3BP4, RPS6KA1, TRAJ3, PPP1R2P1, MDFIC, ZBED2, ZC3HAV1, ATP6V1E2, DRD3, TRBV5-3, GNLY, OR56B1, B2M, RPL39P6, TUBA3D, HMGN1P8, ANKRD44,
PATL2, CD48, THAP1, ANKRD30A, TRAJ22, RFPL2, DHX58, CD4, ACP5, ECSCR, PHB1P19, HKDC1, CRTAM, IL33, ZNF830, RASA2, ARHGAP42P5, ERN1, HIGD1AP18, ZNF14, GABRR3, TRAV13-2, RPS7P3, SIGIRR, MSL3B,
GPR160, PLGRKT, PARP16, TTC27, SLC10A1, LYG2, MIA, DCP1B, ADTRP, RFTN1, TRBV10-3, RNF19A, PPP1R16B, CARMIL2, TNFAIP3, CD7, NSL1, S1PR4, PIK3C2G, KCNJ13, RPL18AP3, HSBP1P1, STAMBPL1, GZMH, C2CD4D,
SAMD3, FNDC9, DCPS, NLRP3, ITM2A, LYRM9, ITK, DAXX, AGR2, ADHFE1, RPL17P40, ZNF485, TMEM254, C10orf143, TRBJ1-1, TAS2R60, SAMD11P1, PIGV, MTHFS, PLCD1, RAB33A, BMS1P17, CD247, CKLF, IL26,
SEPTIN6, TAF9P3, FASLG, AMMECR1, MYO1G, DOCK8, TRBV12-2, AGFG2, TRBV26, ZNF676, RPL17P11, LAT, FDXACB1, RPL21P106, RPL34P22, EIF4EP1, GLIPR2, IGHV1-3, GIMAP3P, MARK2P8, ARID5A, OR51J1, AK3P5, IGLV3-12, BIN3,
RUNX3, KLF17P1, METTL24, KATNBL1P3, SLC26A3, ING3, H2AC9P, TRAV8-2, KRT18P57, TRGV9, CHODL, AIP, TRAJ57, TAF3, TNF, MTATP6P11, KLF12, NDUFA3P2, BABAM2, KRT18P5, MEI1, RLN1, RPS3AP12, TRAV34, CTAGE6,
TRAJ33, DEFB134, PTPRC, SLC7A6, POLHP1, TTC13, RGCC, LY6E, TRAV6, PRDM9, TBC1D4, RAB5CP1, LSP1, TMEM42, SPATA32, ACTG1P10, ECT2L, CLYBL, EIF1P4, GLCCI1, CCL3, BPIFB9P, TRGC1, DPRXP3, HNRNPA1P34,
EEF1AKMT1, RPL21P123, FBLN7, PARP8, LTB, SF3A3P2, TRBV12-3, OR3A2, DAP3P2, ITPR1, INTS6L, RBKS, H3C1, ANTXRLP1, FDPSP3, IGHEP2, DNAH6, RPS15AP6, F2RL2, DUTP1, USP26, ADAM19, DPP4, LPIN2, TRBV24-1,
TOMM20P2, KRT23, SLC46A3, CCDC126, RPL38P4, SIRPG, MTND2P2, GPR65, CBX3P5, RPL13P, ZFAND1, NDUFB1P2, TRBV3-2, ITPRIPL1, RLN2, GMFG, TTLL1, OSTF1, TBC1D22B, TDRKH, TRBJ1-2, DBH, TES, HMGB1P14, FBXO32,
TMEM35B, ABHD13, IL18BP, KCNU1, OSGEPL1, ALOX5AP, FDPSP7, STK17A, ZNF394, COX6B1P3, SLFN14, HTR1DP1, SEC14L2, CYTIP, OR7A5, RPL12P29, APOL3, IMMP2L, ADAM8, SMIM18, NDUFB4P1, ERAP1, SVIL2P, CD70, MS4A1,
TRBV4-1, KLF4P1, PRR29, BORCS5, SULT2B1, HSF2, GFUS, RPS27P15, TRAJ2, TRBJ2-7, MGAT4A, TRAJ40, SMIM35, TRGV2, TRBV5-7, TRAJ29, CTSW, RPL21P131, RORC, HNRNPA3P7, CAP2P1, ZG16B, TRAJ21, TRAV19, MDP1,
TRAJ14, JAZF1, INTS9, PGAP3, STAG3L4, TRPV2, CCRL2, TEX101, IRF2, HSPA8P15, WEE2, RPL21P3, TRAJ17, MIXL1, PPP1R2, OSBPL7, RGS17P1, CD44, COX10, ORC5, KRT10-AS1, HMGN4, CRLF3, SYTL3, PDIK1L,
MTCO2P11, C1DP5, APOBEC3F, ID2, RHBDD1, TMEM200A, TRBV30, NUDT7, ZNF75BP, RPS3AP3, TRAV13-1, CD3D, CXCR6, VTCN1, EXO5, ZNF155, CBLL2, GPSM3, TRAJ18, IGHV1OR15-4, IRAG2, RPS26P21, KBTBD3, MBOAT1, SRP72P2,
DUSP2, RPL23AP67, RPL9P30, OR6M1, TRBV7-2, OGN, DTHD1, HSF5, VSIR, COMMD10, CHCHD4P5, NMNAT1P1, PGBD4P1, SP140, ANKRA2, CASP7, RNF25, EMP3, HMGN1P28, ATP5MKP1, TMPRSS3, SLC4A10, TRBV2, APOBEC3D, ZNF816,
HCST, ZNF573, LINS1, PRR15L, RPL27P12, NXT2, ARL13A, CALR4P, ZNF815P, BAGE2, TFB1M, IL4R, ANXA2R, CD2, TRBV20-1, STAT1, PIK3CG, CKLF-CMTM1, SAXO4, EDEM1, TEX264, TRBV6-7, CCDC146, TSTD1, RPA4,
FAAH2, TRBV7-8, F5, ARSH, FXNP2, C3AR1, TGDS, TATDN2P1, RGL4, POC5, CCDC167, PKD1L3, PSMB9, OTULINL, CD40LG, MTND5P2, HAPLN3, MRPS31P4, SLC68A2P, ZNF502, RPS12P27, NKG7, ZNF831, CAMK4, TRBV16,
RPL21P44, HSPA1L, IL13, GNGT2, RPL7L1P9, SELL, SQOR, POLR1E, AGA, ZFAND2A, ABCB1, TRBV7-6, ZNF862, PDCD1, CCL3L3, MED10, ZNF222, TAPBPL, LYPLA2, TRBC1, HIGD1AP14, TRBV4-3, EIF4E2P2, PTGER4, FLT3LG,
ZNF671, TRAV29DV5, IGHV1-45, SNRPEP9, IKBKE, DCPH1, ZNF691, ARAF, CUL1P1, PPCS, GBP2, TRAV12-1, CD3G, BIK, RFESD, TRAV8-4, SFMBT1, ZNF34, THEM4, ARHGEF6, RPL21P110, NECAP2, FCMR, CCR2, ZNF880,
CYP2AB1P, CD69, PAEP, RPS14, EEF1B2P1, SP2, BTN3A3, PTER, SPRYD3, MMP7, CXCL10, HENMT1, CRYZP1, EIF1, OR4D1, MPZL3, PPP1R2C, IL21, XKR6, RLN3, CCDC88C, GPR87, RASGRP1, ETHE1, TRANK1,
HSPE1P13, XCL1, SLA2, MAP3K1, ZBTB32, NR4A2, MT1XP1, TRBV11-3, TRAV25, PGGT1BP1, PPIAP2, HMGB3P4, RPL13AP, DOC2GP, GUCY2F, TNFRSF25, MTMR8, OR52U1P, WDR86, KLHL20, RPS14P4, MTND2P21, KLRF2, ENPP7P1, PIN4P1,
MRPS6P2, TAS2R12P, RPS27P29, IL2RA, GJC3, RPS5P2, BTN3A2, HNRNPLL, TRBV7-7, LMAN2L, POLR2KP1, METTL4, CHI3L2, TTC39C, STK4, JMJD4
